Gene list: TG(22:4(7Z,10Z,13Z,16Z)/20:3n6/20:5(5Z,8Z,11Z,14Z,17Z))
Species: Homo sapiens
Database: Harmonizome dataset HMDB Metabolites of Enzymes
Link: http://www.hmdb.ca/metabolites/HMDB54807
Set type: metabolite
Association: protein-metabolite associations by manual literature curation
Measurement: association by literature curation

Genes (34):
- APOA1 (apolipoprotein A1)
- APOA4 (apolipoprotein A4)
- APOA5 (apolipoprotein A5)
- APOB (apolipoprotein B)
- APOC3 (apolipoprotein C3)
- APOE (apolipoprotein E)
- CD36 (CD36 molecule (CD36 blood group))
- CEL (carboxyl ester lipase)
- CES1 (carboxylesterase 1)
- CETP (cholesteryl ester transfer protein)
- CPT1A (carnitine palmitoyltransferase 1A)
- CPT1B (carnitine palmitoyltransferase 1B)
- CPT2 (carnitine palmitoyltransferase 2)
- DGAT1 (diacylglycerol O-acyltransferase 1)
- DGAT2 (diacylglycerol O-acyltransferase 2)
- LIPA (lipase A, lysosomal acid type)
- LIPC (lipase C, hepatic type)
- LIPE (lipase E, hormone sensitive type)
- LIPF (lipase F, gastric type)
- LIPG (lipase G, endothelial type)
- LPL (lipoprotein lipase)
- MGLL (monoglyceride lipase)
- MOGAT1 (monoacylglycerol O-acyltransferase 1)
- MOGAT2 (monoacylglycerol O-acyltransferase 2)
- MOGAT3 (monoacylglycerol O-acyltransferase 3)
- MTTP (microsomal triglyceride transfer protein)
- P4HB (prolyl 4-hydroxylase subunit beta)
- PLB1 (phospholipase B1)
- PNLIP (pancreatic lipase)
- PNLIPRP1 (pancreatic lipase related protein 1)
- PNLIPRP2 (pancreatic lipase related protein 2 (gene/pseudogene))
- PNPLA3 (patatin like domain 3, 1-acylglycerol-3-phosphate O-acyltransferase)
- PNPLA4 (patatin like domain 4, phospholipase and triacylglycerol lipase)
- SLC27A1 (solute carrier family 27 member 1)
